Organism: Rattus norvegicus
Source: miEAA, GO Annotations indirect mature

microRNAs (9):
rno-let-7a-5p, rno-let-7d-5p, rno-let-7e-5p, rno-miR-181c-5p, rno-miR-199a-5p, rno-miR-27a-3p, rno-miR-27a-5p, rno-miR-29b-1-5p, rno-miR-494-3p

microRNA set: wound healing involved in inflammatory response (GO:0002246)
